# Non-canonical poly(A) polymerases

Organism: Homo sapiens
Source: HGNC gene groups

Polyadenylation of mitochondrial RNAs in higher eukaryotic organisms have diverse effects on their function and metabolism. Polyadenylation completes the UAA stop codon of a majority of mitochondrial mRNAs in mammals, regulates the translation of the mRNAs, and has diverse effects on their stability.    The addition of a poly(A) tail is catalyzed by poly(A) polymerases (PAPs). Nuclear PAPs that are involved in the 3′-end processing of pre-mRNAs have been studied extensively over the years. More recently, a collection of non-canonical PAPs (ncPAPs) has been identified, which are involved in polyadenylation in other organelles (as well as in the nucleus). Some of these ncPAPs have relaxed base selectivity and can also synthesize oligo- or poly-uridylate tails, and hence are also known as poly(U) polymerases (PUPs) or terminal uridylate transferases (TUTs or TUTases). References: PMID:22172994, PMID:17353264, PMID:21788334, PMID:22172994.

Members (7):
MTPAP TENT2 TENT4A TENT4B TUT1 TUT4 TUT7

Identifier: HGNC group 1318
